RBFA
Homo sapiens, miEAA, NPInter mature

microRNAs (13):
hsa-miR-1224-3p hsa-miR-129-5p hsa-miR-142-3p hsa-miR-3129-5p hsa-miR-3184-3p hsa-miR-320b hsa-miR-320c hsa-miR-485-3p hsa-miR-494-3p hsa-miR-495-3p hsa-miR-539-3p hsa-miR-543 hsa-miR-5688
